metal ion binding
Escherichia coli K-12, Gene Ontology annotations

Binding to a metal ion.

Identifier: GO:0046872
Synonyms: metal binding
Parent terms: is a cation binding
Child terms with annotated genes: magnesium ion binding (192); calcium ion binding (14); alkali metal ion binding (17); transition metal ion binding (328)
Aspect: molecular function
Further genes annotated only to more specific terms: 439
Evidence codes: IBA biological aspect of ancestor; IDA direct assay; IEA electronic annotation; IMP mutant phenotype; IPI physical interaction; ISM sequence model; NAS non-traceable author statement; RCA reviewed computational analysis

Genes annotated directly (41):
- ushA (5'-nucleotidase/UDP-sugar hydrolase): enables, IDA PMID:10331872; IEA
- acnA (aconitate hydratase 1): enables, IDA PMID:12486059
- ispF (2-C-methyl-D-erythritol 2,4-cyclodiphosphate synthase): enables, IDA PMID:10694574
- epmC (EF-P-Lys34 hydroxylase): enables, IDA PMID:25274739
- gshA (glutamate--cysteine ligase): enables, IDA PMID:11675389; IBA
- thiE (thiamine phosphate synthase): enables, IDA PMID:4580841
- phoQ (sensor histidine kinase PhoQ): enables, IMP PMID:18348979; IEA
- ftp (FAD:protein FMN transferase): enables, IDA PMID:26626139
- ybgI (radiation resistance protein YbgI): enables, IDA PMID:14519207
- alsE (D-allulose-6-phosphate 3-epimerase): enables, IDA PMID:18700786; IEA; IBA
- nudB (dihydroneopterin triphosphate diphosphatase): enables, IDA PMID:28742822
- lapB (lipopolysaccharide assembly protein B): enables, IDA PMID:24187084
- groS (cochaperonin GroES): enables, IBA
- cysS (cysteine--tRNA ligase): enables, IPI with zinc(2+), cobalt(2+) PMID:12662918
- yigL (phosphosugar phosphatase YigL): enables, IDA PMID:16990279
- cusS (sensor histidine kinase CusS): enables, IPI with silver(1+) PMID:24948475
- hxpB (hexitol phosphatase B): enables, IDA PMID:16990279
- ispG ((E)-4-hydroxy-3-methylbut-2-enyl-diphosphate synthase (flavodoxin)): enables, IDA PMID:16268586
- sgcE (putative epimerase SgcE): enables, IBA
- zinT (metal-binding protein ZinT): enables, IDA PMID:12909634
- rpe (ribulose-phosphate 3-epimerase): enables, IBA; IEA
- bepA (beta-barrel assembly-enhancing protease): enables, ISM PMID:24003122
- dgkA (diacylglycerol kinase): enables, IDA PMID:23676677
- glpQ (glycerophosphoryl diester phosphodiesterase GlpQ): enables, IDA PMID:2829735
- kduI (5-dehydro-4-deoxy-D-glucuronate isomerase): enables, IDA PMID:16152643; IBA
- ygiF (inorganic triphosphatase): enables, IDA PMID:26221030; IBA
- rfbA (glucose-1-phosphate thymidylyltransferase 1): enables, IDA PMID:11697907
- kbl (2-amino-3-ketobutyrate CoA ligase): enables, IDA PMID:3117785
- sodA (superoxide dismutase (Mn)): enables, IDA PMID:4921969; IEA
- thiL (thiamine monophosphate kinase): enables, IDA PMID:4567662
- carB (carbamoyl-phosphate synthetase large subunit): enables, IDA PMID:229896; IEA
- glpC (anaerobic glycerol-3-phosphate dehydrogenase subunit C): enables, IDA PMID:7576488
- leuB (3-isopropylmalate dehydrogenase): enables, IDA PMID:9003442
- tatD (3' -> 5' ssDNA/RNA exonuclease TatD): enables, IDA PMID:10747959; IDA PMID:25114049; RCA PMID:25114049
- hisD (histidinal/histidinol dehydrogenase): enables, IDA PMID:7042909; IEA
- rbsK (ribokinase): enables, IDA PMID:11786021
- aroL (shikimate kinase 2): enables, IDA PMID:3001029
- rbn (ribonuclease BN): enables, IDA PMID:15301536; IDA PMID:16452444
- glpK (glycerol kinase): enables, IDA PMID:5335908
- mutM (DNA-formamidopyrimidine glycosylase): enables, IDA PMID:8473347
- cutA (copper binding protein CutA): enables, IDA PMID:12949080

Genes annotated directly: enables, IEA (74):
- betB (betaine aldehyde dehydrogenase)
- patZ (peptidyl-lysine N-acetyltransferase)
- ptrA (protease 3)
- xdhC (putative xanthine dehydrogenase)
- accC (biotin carboxylase)
- metH (cobalamin-dependent methionine synthase)
- yrfG (purine nucleotidase)
- hemB (porphobilinogen synthase)
- adhE (fused acetaldehyde-CoA dehydrogenase and Fe-dependent alcohol dehydrogenasealdehyde/alcohol dehydrogenase AdhE)
- gldA (L-1,2-propanediol dehydrogenase/glycerol dehydrogenase)
- yihX (alpha-D-glucose-1-phosphate phosphatase YihX)
- moaA (GTP 3',8'-cyclase)
- cpdB (2',3'-cyclic-nucleotide 2'-phosphodiesterase/3'-nucleotidase)
- hypF (carbamoyl--)
- hypD (Fe-(CN)2CO cofactor assembly scaffold protein HypD)
- sodC (superoxide dismutase (Cu-Zn))
- luxS (S-ribosylhomocysteine lyase)
- pdxA (4-hydroxythreonine-4-phosphate dehydrogenase)
- sucC (succinyl-CoA synthetase subunit beta)
- guaB (inosine 5'-monophosphate dehydrogenase)
- ispH (4-hydroxy-3-methylbut-2-enyl diphosphate reductase)
- hybD (hydrogenase 2 maturation protease)
- hcxA (hydroxycarboxylate dehydrogenase A)
- yhfW (putative mutase YhfW)
- sodB (superoxide dismutase (Fe))
- speB (agmatinase)
- purD (phosphoribosylamine--glycine ligase)
- hxpA (hexitol phosphatase A)
- nudF (ADP-sugar pyrophosphatase)
- frmR (DNA-binding transcriptional repressor FrmR)
- zntA (Zn(2(+))/Cd(2(+))/Pb(2(+)) exporting P-type ATPase)
- BipP
- deoB (phosphopentomutase)
- nudC (RNA decapping hydrolase)
- yqaB (fructose-1-phosphate phosphatase YqaB)
- gph (phosphoglycolate phosphatase)
- yigB (5-amino-6-(5-phospho-D-ribitylamino)uracil phosphatase)
- purT (phosphoribosylglycinamide formyltransferase 2)
- rimK (ribosomal protein S6 modification protein)
- map (methionine aminopeptidase)
- pqqL (periplasmic metalloprotease)
- yiaY (L-threonine dehydrogenase)
- maeB (malate dehydrogenase (oxaloacetate-decarboxylating) (NADP(+)))
- ddlA (D-alanine--D-alanine ligase A)
- umpG (broad specificity 5'(3')-nucleotidase and polyphosphatase)
- fucO (L-1,2-propanediol oxidoreductase)
- nudK (GDP-mannose hydrolase)
- xdhD (fused putative xanthine/hypoxanthine oxidase: molybdopterin-binding subunit and Fe-S binding subunit)
- yjjG (pyrimidine 5'-nucleotidase YjjG)
- purK (5-(carboxyamino)imidazole ribonucleotide synthase)
- rcnR (DNA-binding transcriptional repressor RcnR)
- yqhD (NADPH-dependent aldehyde reductase YqhD)
- dxr (1-deoxy-D-xylulose 5-phosphate reductoisomerase)
- nadK (NAD kinase)
- yieH (6-phosphogluconate phosphatase)
- yegS (lipid kinase YegS)
- oxc (oxalyl-CoA decarboxylase)
- pepA (aminopeptidase A/I)
- ddlB (D-alanine--D-alanine ligase B)
- recR (recombination mediator protein RecR)
- mntH (Mn(2(+)):H(+) symporter)
- scpA (methylmalonyl-CoA mutase)
- cpdA (cAMP phosphodiesterase)
- pepB (aminopeptidase B)
- gshB (glutathione synthetase)
- cusB (copper/silver export system membrane fusion protein)
- eutG (putative alcohol dehydrogenase EutG)
- gloA (lactoylglutathione lyase)
- hyaD (putative hydrogenase 1 maturation protease HyaD)
- cas1 (multifunctional nuclease Cas1)
- znuA (Zn(2(+)) ABC transporter periplasmic binding protein)
- gpmM (2,3-bisphosphoglycerate-independent phosphoglycerate mutase)
- paoA (aldehyde dehydrogenase, Fe-S subunit)
- norV (anaerobic nitric oxide reductase flavorubredoxin)

Complexes and other annotated entities (1):
- Uncharacterized yncD-DHBS outer membrane transporter complex: enables, NAS PMID:20420522
